microRNA: hsa-miR-605-3p
Species: Homo sapiens
Database: DIANA-TarBase v9

Targets supported by HITS-CLIP (7):
ADCY6, FAM199X, UBE2G1, MARVELD1, KIF5B, PDCD5, PPP1R9B
